# ZNF676 (zinc finger protein 676)

Organism: Homo sapiens
Source: ChEA3 tissue library, all tissues
Content: genes co-expressed with the factor in samples of this tissue

Co-expressed genes (300):
CTD-2285G11.1, MS4A15, RP11-173A8.2, CTC-559E9.13, ABHD17AP4, VN1R87P, ANKRD20A8P, ZNF729, ZNF816, ABHD17AP5, MAGEB16, ZNF728, ZNF208, ZGRF1, ZNF99, RP11-271C24.3, SLC66A3, ENO1P1, SLC28A3, DNMT3L, DNAJC15, XAGE2, FAM162B, ARHGAP8, DCAF4L2,
TMEM265, ECEL1P2, PDPN, DPPA2, HORMAD1, TRMT11, BCAS2P1, TMEM267, MFSD11, BRDT, MTATP6P27, CTD-2537I9.19, SNUPN, DAZL, FERMT2, NLRP2, GPHA2, YEATS4, TRIML2, FAM135A, SLC19A2, AP5M1, MRPL35P3, PSORS1C2, ZNF727,
ZNF354A, NLRP7, USP28, NANOS3, ESRRAP2, TICRR, POM121L4P, C5orf47, ZNF849P, AC019097.7, ZFP42, ZNF723, FGF4, MTND2P31, PPP2R5E, GIP, DHX33, BEND4, TEAD4, CTSV, TMX3, ZNF730, ADAM21P1, FGF14, NANOG,
TRIM6, PUDP, IAPP, RP11-126O22.1, SOX15, AC136612.1, ALPG, CLUL1, AL590762.7, GTSF1, KHDC1L, CRK, RP11-265D19.6, CLLU1-AS1, FOXI3, TSPY2, CTD-2104P17.1, FIGN, CCDC117, PROSER2, LUZP4, TRPM6, IGBP1P3, RIMBP2, PGAM1P10,
CIRSR, ORC3, MYO3A, ARGFX, EDARADD, KAT14, TAX1BP1, RNPEP, RP11-486B10.4, ANKRD26P1, CDC14B, MRS2, RNF17, SMCO3, HDGFL1, RP11-1217F2.9, RGPD6, TIMM8A, ABHD12B, SNX5, CH507-9B2.2, PRPF39, REDIC1, SRSF7, FAM151A,
MATCAP2, PKNOX1, YPEL2, KCNV2, REST, SNX24, LAMA1, ADCY10, RP11-374M1.10, RP11-544M22.13, TENT5B, RP1-99E18.2, VEZT, RP11-1036E20.7, MTND4P16, TRIM60, CXADRP3, TBC1D1, GATA6, PPP1R3B, RP11-613M10.8, ZNF518A, RTP3, UTP14C, MTND2P28,
TMEM196, AC138035.3, ACTG1P23, RAD54L, EARS2, HIC2, ERVV-2, MTCO1P14, DDIAS, CHEK1, SLC2A12, LSM12, MTND1P22, MBTPS2, FOXR1, USP32P2, SPG7, TFDP3, CT45A10, PDCL3, MMP24OS, AL161905.1, EXPH5, TFCP2L1, AC078899.3,
MEIOB, CC2D2B, KLRG2, POU5F1, TET1, AC007041.2, NANOGP1, ZNF586, PIWIL1, SIAH1, TRAPPC8, DSCC1, CENPE, PRDM14, RP11-1365D11.1, PEX1, CCDC126, TDRD10, MAEL, GART, VENTX, ZNF138, KLF17, GLDC, TP53TG3B,
RCOR3, RBMS1, TMEM92, HAUS2, FRG1FP, PDCL2, C4orf51, DMRT1, FRG1GP, HENMT1, TMEM183A, CLDN10, MTND2P29, MYBL2, CSE1L, TNPO1P3, ZNF492, SS18, ABCC12, FAM120C, PPAT, TMEM245, MRPL47, TAS2R20, DET1,
SPATS1, PTPN12, SMC3, ZNF257, MIS18A, PARD6B, LIPT1, MAPRE1, RP5-1021I20.4, C13orf42, MTATP6P1, RP11-435F17.3, MTA3, AEBP2, GPR4, SSX2B, NANOGP8, BMS1P9, ZNF486, WDHD1, GLDCP1, RPSA, VSIG10, RP11-1217F2.22, CFAP68,
HSPBAP1, SLX4IP, NAA50, ZNF534, DCPH1, PAM16, SMIM7, GOLGA7, CYP2S1, CTC-260E6.9, TIA1, TFAP2C, RP11-55J15.2, MESP2, NUDT5, PRAMEF18, DAP3, PLAAT5, ACOXL, EPB41L4A, AC073415.2, RP11-58C22.1, PLEKHB2, ZCRB1, STRN3,
DYNLT3, AC092664.1, TGFBR3, SOCS4, DDX43, TSN, RP13-492C18.2, RPL23AP20, C4orf50, SHTN1, MATR3, RP11-275F13.3, AACSP1, RCBTB1, BAG5, ZNF98, CGGBP1, MMGT1, RMP64, OR4F13P, CSMD1, LAPTM4B, RP11-83J16.1, AKTIP, RP11-231C14.4
